# chemical compound accumulation: increased (UTP)

Organism: Saccharomyces cerevisiae S288C
Source: Saccharomyces Genome Database phenotype annotations

Genes whose perturbation gives this phenotype (1):
- URA7 (CTP synthase URA7): null, classical genetics PMID:8121398

Parent terms: is a chemical compound accumulation: increased
